Organism: Gallus gallus
Source: Gene Ontology annotations
Aspect: molecular function
Evidence codes: IBA biological aspect of ancestor; IEA electronic annotation

Genes annotated directly (1):
- PPCDC: enables, IBA; IEA

GO term: phosphopantothenoylcysteine decarboxylase activity
Catalysis of the reaction: N-[(R)-4-phosphonatopantothenoyl]-L-cysteinate + H+ = CO2 + pantetheine 4'-phosphate.
Identifier: GO:0004633
Parent terms: is a carboxy-lyase activity
